Relations of Homo sapiens SEMA3G in curated interaction databases, through Pathway Commons

SEMA3G interacts with DESI2 (IntAct/BioGRID) [PMID 32296183]; RHOU (BioGRID) [PMID 26598620]; RIGI (BioGRID) [PMID 32513696]; UFL1 (BioGRID) [PMID 32807901].